Set: GOBP_POSITIVE_REGULATION_OF_SYNAPSE_MATURATION
Species: Mus musculus
Database: MSigDB 2026.2.Mm, GO biological process
Description: positive regulation of synapse maturation
Exact source: GO:0090129

Members (8):
- Nrxn1 (neurexin I)
- Dab2ip (disabled 2 interacting protein)
- Camk2b (calcium/calmodulin-dependent protein kinase II, beta)
- Neurl1a (neuralized E3 ubiquitin protein ligase 1A)
- Neurod2 (neurogenic differentiation 2)
- Cdc20 (cell division cycle 20)
- Reln (reelin)
- Anapc2 (anaphase promoting complex subunit 2)
